Organism: Xenopus laevis
Source: Gene Ontology annotations
Aspect: biological process
Evidence codes: IEA electronic annotation

Genes annotated directly (1):
- mthfd1l.L (methylenetetrahydrofolate dehydrogenase (NADP+ dependent) 1 like L homeolog): acts upstream of or within, IEA

GO term: formate metabolic process
The chemical reactions and pathways involving formate, also known as methanoate, the anion HCOO- derived from methanoic (formic) acid.
Identifier: GO:0015942
Synonyms: formate metabolism
Parent terms: is a monocarboxylic acid metabolic process
